Structure: MSapppp
Species: Caenorhabditis elegans
Database: WormBase anatomy annotations
Description: embryonic cell
Identifier: WBbt:0006107
Parent terms: is a embryonic cell

Genes expressed here (3):
- egl-18 (Putative transcription factor egl-18): WBPaper00004833
- elt-6 (Transcription factor elt-6): WBPaper00004833
- hlh-2 (Helix-loop-helix protein hlh-2): WBPaper00002826

Genes expressed here: WBPaper00040986 (14):
- myrf-2 (Myelin regulatory factor homolog 2, N-terminal)
- ceh-41 (Homeobox domain-containing protein)
- tbx-9 (T-box transcription factor tbx-9)
- R144.3 (C2H2-type domain-containing protein)
- cdc-5L (Cell division cycle 5-like protein)
- lin-26 (Transcription factor lin-26)
- pal-1 (Homeobox protein pal-1)
- die-1 (C2H2-type domain-containing protein)
- tbx-8 (T-box transcription factor tbx-8)
- sup-37 (C2H2-type domain-containing protein)
- hlh-1 (Myoblast determination protein 1 homolog)
- alr-1 (Homeobox ARX homolog alr-1)
- zip-8 (bZIP transcription factor 8)
- saeg-2 (Suppressor of activated egl-4 protein 2)
